Organism: Homo sapiens
Source: Harmonizome dataset Pathway Commons Protein-Protein Interactions
Set type: interacting protein
Association: protein-protein associations from low-throughput or high-throughput protein-protein interaction data
Measurement: association by data aggregation

Genes (1310):
GSK3A TFRC SLIRP VAPA MYO6 PSME3 RPL15 MCM5 HGS PPP2R1A BLOC1S1 PKN2 CSE1L PSMD11 PDS5A CCT2 PAFAH1B3 CHMP6 RAVER1 PUM1 CDIPT RPL7 PI4KA UBE2M RPL21
ETF1 PRRC2C HNRNPC SGK3 DYNC1LI1 LSM3 ANAPC7 TCP1 MACROH2A1 XPO4 NQO1 TTC19 HSPA8 ESYT1 RAB5B EXOC6 ATG5 PLEKHA7 DYNC1LI2 ATP5F1C ZW10 ADAM10 PIN1 ARL8B CHCHD3
CDH1 PMF1 KLC4 CAPZB TMED1 AP2S1 UBC EPHA2 RPS15A SNPH NF1 NAPA EIF2D CHMP4A AP2A1 VAC14 EHD4 RPA1 KHSRP TNFAIP8 ALDOA SNX13 GALC HEATR1 RAB2A
STX7 DDX17 MYBBP1A ANXA1 PPP5C CLN5 CTNNB1 RCC2 EPS8L3 VSNL1 NUDC RPS3 PFDN2 VCL PSAP AP1M2 MBNL1 TBC1D17 FDFT1 H1-10 TARS1 TSPAN8 HNRNPU RPS18 CHMP1A
YWHAE TRRAP HNRNPH1 ERGIC3 MYL12B AHNAK S100A8 HSPB1 CAB39 HOOK2 RBM14 NUP210 HNRNPA3 SEC23A G6PD TXLNG U2AF2 SLC2A1 RPS19 LMO7 ERGIC2 ALDH18A1 SCRIB LGALS1 PICK1
SORBS1 AP3S1 SRM PRDX2 RAB25 CHMP2B SEPTIN9 CSNK2A2 RPL11 ALYREF DGKK TAOK1 EXOC5 SKP1 ARF3 PTPN11 DOCK6 EPS15 EEF1B2 WDR36 RPS7 ACTN4 EIF2B2 BZW2 PLEKHA1
FBL PPP1R9B POTEE PSMD2 PPM1B PTGES2 ACADVL AP1S1 PRKAB1 HTT PSMD9 MARS1 BUB3 SYNCRIP PCYOX1 DNMT1 ACTC1 RAB10 MVP SEPTIN10 FUS RPN1 RHOT2 RPL10 SCFD2
RPL18 EXOC7 PKM SH3GL2 PRMT1 MRTO4 COG3 NF2 CD9 ARAP3 HNRNPA1 COPB1 ATXN2L TTLL12 VPS4A TMOD3 PRKAG1 PRDX1 NUP188 PTPN1 PHLDA3 ARL6IP1 CNN2 ACOT11 CCAR1
RPS14 LAMTOR3 USE1 MCM7 VPS16 ATG7 CAPZA1 TNPO1 RPS5 RAB1B PPIA ATP1A1 IGF2BP2 MAP4 PLLP FUBP1 APP SMC4 TMOD2 VPS29 CYTH2 NEU1 GNAS YIF1A PFN1
XPNPEP1 MX1 GNB1 BOLA2 AIMP2 ANXA7 EGFR PTPN9 CUX1 UBE2NL ITGA5 SMARCA4 PTK2B RPS13 CAND1 UBA52 ERLIN2 HBG1 CKAP5 STAT5A TRAP1 HNRNPA0 DDX3X LIMS1 PITPNA
TRIM28 HOOK1 CDK1 RAB7A CAPRIN1 COPZ1 RPS6 SPTBN1 CDC5L KCTD13 HSD17B10 PFKM ZC3H15 GOLIM4 SNX3 ITGB1 FLNB RHOT1 KIF20B SEC22B ECPAS SMC1A ANKRD11 KPNA2 PDCD6IP
SH2D3A TRAF6 CHMP3 FASN RPS26 CDC42BPB MYL6B GLYR1 RUFY1 SH3BP1 ERGIC1 FERMT3 OXSR1 CSNK2B SFPQ ATP6V1A RAB3GAP2 GBE1 RAB13 RPL22 VAPB ILK ARHGEF26 ILKAP NCAPG
TPX2 AGPS GOSR2 SNRPD2 UCHL3 SCARB2 EXPH5 AP2M1 TUFM BCCIP PDZD8 VCAM1 COMMD3 CSNK1D RAP1A RAB5C ULK3 STMN1 RALA IPO7 USP8 SQOR PPT1 CCT4 PIK3C2B
ARAP1 HLA-C PPP2R2A PRAF2 USH1C EBNA1BP2 RPS27 KIF11 ATP6V1B2 CDC42BPG ILF3 MAPK8IP3 ANXA2 VPS39 ATM RACGAP1 GSTK1 PSMA7 PSMD13 VPS26A ARFGEF2 TMPO STAT5B CNBP CYTH1
EPS8L2 SCP2 SLC25A3 MAD2L1 MYO1E NDUFA2 FANCI YES1 RARS1 STIP1 AP3B1 TEC SNX6 ATP6V1C1 NRBP1 MRPL19 RPN2 GTF2B HP1BP3 VDAC2 BCAP31 DHX16 RABEP1 ATP6V0C FLNA
ARPC3 ITPK1 ROCK1 STK39 RPS28 IQGAP3 H2BC13 KRT19 ARF5 FARSB XPOT KLC1 OSBPL11 ELAVL1 CNPY3 RPL32 SEPTIN14 KRT2 TBC1D1 MDN1 RIC8A YBX1 NTPCR NEK6 TBC1D4
NUCLEOLIN QKI AIDA RPS9 LONP1 KRAS SPECC1L CDK11A MACROD1 CAD ELMO3 PHB2 DBN1 SMC3 IGHG1 ACSM3 CDC42 PRKDC RAB1A SDHB RPL7A HBA2 CTSA LANCL1 CISD2
VPS4B ARHGAP8 SNRNP70 EPCAM IPO5 ABR RSL1D1 PLEKHH1 PLEC RANBP1 SYNJ2BP RAB3GAP1 TPR MTHFD1 RPL23A WLS EXOC2 DDX39B GBA1 SNX14 EXOC8 WDFY1 DTYMK SDCBP RABL3
SDF4 TAOK3 ZWINT SCAP ACP1 PPP1CC XRCC5 TELO2 XPO1 RAC2 GRB2 RBM4 STXBP2 PABPC1 APOL2 PLEK2 STOML2 CCT3 EIF4A3 AP3D1 GALK1 AFDN HBG2 LARS1 HSP90AB1
PLA2G4A CORO1C ARHGEF2 RPL12 TXLNA PLEKHA2 RUVBL2 RAB23 EXOC1 CTTN MACF1 NBR1 RANBP17 EIF3D UBB HLA-A ARFRP1 RAB11A RHEB ARL1 LBR ABCE1 COPG1 SNX9 ITSN2
SELENBP1 MAPK13 VPS35 CFL1 KPNB1 MYO1D ARCN1 EHD1 PFKL STAG1 RPS6KA4 RAP1GDS1 SNX2 GART EPS15L1 CAPNS1 CD2AP PDCD6 DDX5 CCT5 CCT8 STAT1 SGPL1 ARHGAP35 EIF2B4
CANX TP53BP2 PHF5A HAUS1 ERAP1 HMGB2 EMD CHD3 XPO7 SCYL1 HSPA9 RRAS YARS1 VPS37B ANXA5 EIF3I H4C6 ANP32B SNAP23 CHEK1 PLIN3 SNX1 VPS33B LDHA WASHC4
GDI2 STX3 STX16 RIMS1 RPL10A MRPS23 TGFBRAP1 MYO7B CHMP4B CLTA RHOC EPS8 NUP214 PSMA1 ARF6 MON2 SNAP29 MAPKAPK3 PTGES3 RAB14 STOM SYNE2 GOLPH3L STX17 KRT6A
ARL8A ACSF2 SRI CNOT9 SNX8 RABL2A IRF9 RINT1 SMC2 TPD52L2 RAB17 ILF2 KHDRBS1 PDHA1 FNTA TPM3 NRAS MYO18A RPLP0 UCK2 SH3GLB2 TBC1D15 PMVK ATP6V1E1 NDUFS3
GP1BB STAMBPL1 ANXA11 SLC25A24 LSG1 UBR4 RCC1 NAA38 NAA15 H1-4 NACA GAA PCBP2 TXN MEMO1 IGF2BP1 TRAPPC3 PITPNM1 MAP2K2 CTSH PDCD10 DDOST RAB11B DARS1 EPRS1
GADD45GIP1 ITGA6 RIF1 HMGA1 SEPTIN7 APPL2 HSPA5 ACTR3 TSG101 SART3 SARNP ASAH1 RAB33B KIDINS220 UBXN1 EIF4G2 GOLGA7 CLIC1 CPSF7 NIPSNAP2 TMEM33 IARS1 ACAT1 SMAD2 HLA-B
SAR1B CALM1 LGR5 RANGAP1 DHX15 MAPK8 GSK3B SEC61B DDX21 PHGDH PHLDA2 NUP155 EIF2B3 ANXA3 SPTAN1 RMND1 KRT16 PSEN1 STX12 HNRNPDL VASP RSU1 CHMP2A RPL5 MAPK1
CPLX1 AP2B1 SND1 RPL26 ANKHD1 PTPN6 PPP2R1B HNRNPM LARP1 CHP1 ATG3 SWAP70 PSMD3 VPS45 GM2A DSTN UNC93B1 RAB18 DECR1 STAM STEAP3 ABI1 GSTP1 PCBP1 SNRNP200
COPE CDC23 STX18 CPT1A NIBAN2 RFC4 SCAMP2 STARD5 LEMD3 PPA1 HLA-H GCN1 YTHDF2 LRPPRC BLVRB GBF1 SARS1 RPS20 VPS52 CCT6A TLN2 TTC9C LMNA HSPA1B EIF2B1
TARDBP CASK NOP56 MBIP EXOC3 ACBD5 SFT2D2 SF1 NUP50 CCND1 PRDX6 FSCN1 LIN7C OSBP EIF3A EIF4H RBM3 HNRNPL GANAB PICALM PPP1CA RPS11 EDC4 TUBB4B TPD52
GIGYF2 MAP2K4 FKBP4 EEF1D ACTB RPL35 TOMM34 TAP2 BET1 ZBTB16 HSDL2 HAUS3 EPHB2 NONO RPL23 PRMT5 PPP1R7 BYSL ERLIN1 PSMD12 CTSD GOLPH3 COASY GPRC5A ARFGEF1
TCERG1 CBS RAB43 AGK RB1 TMED10 TUBB EPN1 PTPN23 PRPF3 FGD3 BLOC1S5 SRP54 PLS1 RAB35 COPA TIAL1 RABAC1 EIF3K PRKAR2A CCT7 ETHE1 SEPTIN2 STXBP3 GTPBP1
PLA2G4B SCAMP1 HNRNPH3 PITPNB STARD7 AP1G1 PSMA4 EIF3E VPS51 SNTB2 TTC39B LYPLA2 ATP6V1H BAIAP2 UHRF1 SRP68 REPS1 GRIPAP1 RPL31 DDX42 RPL30 ALDH1B1 VPS33A SIGMAR1 GNAI1
SNX17 SEC24C GNAI3 AP3M1 YWHAB PES1 ATP6V0D1 SMARCA5 MYL12A MAPK14 COG4 GOSR1 PLEKHA5 ADRM1 YKT6 UBE2N DOCK1 CBX3 HSP90AA1 EIF2S1 QARS VARS1 ZNRD2 MTREX SNF8
UBAP2L SCAMP3 RPL6 HAX1 HNRNPD SNX27 GAPVD1 SEPTIN11 AKT1 PGAM5 RRAS2 RHOA PSMC5 NIPSNAP1 SDHA PLEKHF2 SNX12 SNX7 SRSF6 CALR ARAF RPL4 PAICS RPS21 GNA11
RAB8A CHMP5 FGD4 ARL2 RABL6 HNRNPAB STX5 MCM2 EZR STAT6 ACTN1 WASF2 RBMX WASHC2A FUBP3 SLC25A1 RHOG HBZ PHB1 CENPV PCMT1 ACSL5 SEC61G PABPC4 MAPK3
ARF4 DTNBP1 VAMP8 CRKL HSPD1 SERPINH1 DHX30 BCAP29 ANXA6 PFKP GLRX3 B3GAT3 SEC61A1 DUSP23 TAP1 SRP9 AIP GNB1L WDFY3 SMCHD1 COG5 KIF5B TSC1 MAP2K3 XRCC6
CTNND1 ARF1 IQGAP2 ZYX VPS11 RHOF ATP6V1G1 MARK2 SFXN1 USO1 FLOT1 MYL6 RPS2 SLC30A9 OSBPL3 DNAJC7 TM9SF1 MRPL43 KIF2A KLHL12 ACTR1A EIF3L OSBPL8 RAPGEF4 PARP1
WASL CCDC50 RPL3 LGALS3 FAR2 RPS23 VIM SACM1L PCM1 ADD3 KRT9 NAP1L4 RALB VTI1A ATP6V1D VPS18 NUDT4 RAP1B DCTN2 DNM2 IMMT RACK1 SFT2D3 VAV2 MARCKSL1
SMAD4 SPC25 SSRP1 TRAPPC5 SH3GLB1 HNRNPK CIRBP RIN1 LRP10 RPSA DAZAP1 IPCEF1 COPB2 BAZ1B LLGL2 ARHGEF1 SLK ADAP1 CYCS BLOC1S2 RPS27A DUSP3 PYCR1 VCP UPF1
SHB SNRPD3 BNIP1 CLTC LGMN RPS3A EPB41L5 LAMP1 CDK5 ACSL3 DOCK5 ADD1 ARL15 ERBB3 RPL17 MTOR DRG1 H3-4 IQGAP1 TUBB6 STXBP5 CDK4 SNAPIN MOB1B CPNE3
EIF4E AP2A2 GNAQ PPID RPS6KA3 LYST CUL3 ECSIT S100A9 GOPC TYMS CAPN1 EPB41L2 SRP72 RPL19 VPS28 PPIL1 CHMP7 MSN PRKAA1 KIFC1 PPM1A DPPA2 DYNC1H1 PDCD4
LRCH4 KLC2 RPL18A WASH2P DIDO1 SCFD1 APRT CLASP2 NAPG PRPF8 CLPB EIF3C MAPKAPK2 ITGB4 RAB20 BEX3 LYPLA1 DDX6 SCAMP4 INPPL1 TAGLN2 RAB9A NUDT21 CADPS2 DNMBP
COPG2 URGCP SCCPDH HNRNPR CPNE1 FLII TOM1 PTK2 ACTG1 MAPK7 HK2 CLCN7 FNBP1L TOP2A STARD10 ARHGAP18 CYFIP1 RAB6A PPIH BAZ1A LYN ATP5F1A NSF ACAP2 SNX4
BZW1 HADHA SLC25A33 MYH14 PNP MATR3 TBC1D9B SYK CST4 TUBGCP2 PCTP CHMP4C DDX18 ANXA4 UTP18 TNK1 STK38 VIPAS39 ACTR2 EEF2 JAK1 VAMP3 ATP5F1B EXOC4 RPIA
DGKQ MCM4 KNTC1 CACYBP PDS5B PRKCD SHD ASPSCR1 IST1 ATP6V1C2 NAGLU TBC1D10B TJP2 TLN1 RAC1 ADAMTSL4 ATR LGALS4 CYTH3 HNRNPA2B1 RTN3 NECAB2 MOSPD2 FERMT1 ACO2
SEL1L NSUN2 RAP2B EIF2B5 MVB12A AP1B1 ZFYVE1 BIN1 SRSF1 NSMCE3 PTBP1 MIF PHLDB1 TJP1 HIP1 GNAI2 ZFPL1 RPS6KA5 PSMB1 RSF1 RAN DST SNX15 FLNC CNOT1
ATAD3A PGAM1 SEPTIN8 EFTUD2 LRRC59 FRMPD3 S100A7 LAMP2 VDAC1 ARHGAP17 MAGEA11 RPL13A KRT8 ME1 STON2 PIK3R4 STX4 RPS4X ZWILCH SNX5 MYH9 RPL13 DOP1B PLEKHG3 HBE1
SNRPD1 CSNK1A1 IGF2R PPP2CA ANKRD17 HSPE1 AARS1 RAB5A TRAPPC4 AKT1S1 VRK1 RBX1 RPL38 NEDD1 ARHGEF10L BLOC1S6 AKR7A2 SEC31A CHMP1B DNM1L CLINT1 GRTP1 ERBIN RASL11A MYOF
LRBA KIF2C HSD17B4 EPB41 DDX1 DCTN3 RPS6KA1 PIGS PACSIN2 SRSF9 ANKFY1 PIK3R1 OSBPL10 ANXA9 TRIM24 GAPDH KIF4A CDC42SE2 G3BP1 TFAM TTI1 SRPK1 DYNC1I2 PIP VAMP7
BLOC1S4 FIG4 MAPRE1 PHACTR4 CIB1 ARL5A ATP5ME SF3B3 NEK9 YWHAZ SAR1A HADHB NAAA KIF1A GET3 PSMB2 RPS24 RAB21 XPO5 DIAPH1 PPP1CB ESD HIP1R NUP93 MARCKS
NSDHL TOP1 VPS36 SNRPF DYNLRB1 PSMC6 KIF5A SLC25A5 DYNLL1 GOLT1B GNPAT ARHGAP1 CHD4 PPP4R3A UBL5 LMNB1 NDUFS1 NKIRAS2 GMPS AK2 EIF4G1 PTP4A1 STAT3 TMEM109 USP9X
MAP1S PIK3R2 NCSTN RAB19 WASHC5 SRP14 APOE VPS25 HCFC1 CBL

Gene list: VTA1
vesicle (multivesicular body) trafficking 1. C6ORF55 encodes a protein involved in trafficking of the multivesicular body, an endosomal compartment involved in sorting membrane proteins for degradation in lysosomes (Ward et al., 2005 [PubMed 15644320]).[supplied by OMIM, Mar 2008] (NCBI Entrez Gene Database, 51534)
Link: http://www.ncbi.nlm.nih.gov/gene/51534
